Gene set: C19H39O7P (HMDB07849)
Species: Homo sapiens
Database: Enrichr library HMDB Metabolites
Set type: enzymes and proteins linked to a metabolite
Resource: http://www.hmdb.ca/downloads

Genes (31):
- DGKB (diacylglycerol kinase beta)
- AGPAT5 (1-acylglycerol-3-phosphate O-acyltransferase 5)
- GPAT4 (glycerol-3-phosphate acyltransferase 4)
- LCLAT1 (lysocardiolipin acyltransferase 1)
- PLPP3 (phospholipid phosphatase 3)
- LPAR3 (lysophosphatidic acid receptor 3)
- PLPP1 (phospholipid phosphatase 1)
- CDS1 (CDP-diacylglycerol synthase 1)
- AGPAT1 (1-acylglycerol-3-phosphate O-acyltransferase 1)
- CDS2 (CDP-diacylglycerol synthase 2)
- GPAT3 (glycerol-3-phosphate acyltransferase 3)
- LPCAT4 (lysophosphatidylcholine acyltransferase 4)
- PLPP2 (phospholipid phosphatase 2)
- AGPAT3 (1-acylglycerol-3-phosphate O-acyltransferase 3)
- DGKA (diacylglycerol kinase alpha)
- GPLD1 (glycosylphosphatidylinositol specific phospholipase D1)
- DGKQ (diacylglycerol kinase theta)
- DGKZ (diacylglycerol kinase zeta)
- DGKE (diacylglycerol kinase epsilon)
- LPAR4 (lysophosphatidic acid receptor 4)
- DGKI (diacylglycerol kinase iota)
- DGKD (diacylglycerol kinase delta)
- LPAR1 (lysophosphatidic acid receptor 1)
- AGPAT4 (1-acylglycerol-3-phosphate O-acyltransferase 4)
- LPAR6 (lysophosphatidic acid receptor 6)
- PLD2 (phospholipase D2)
- LPAR5 (lysophosphatidic acid receptor 5)
- AGPAT2 (1-acylglycerol-3-phosphate O-acyltransferase 2)
- ACP6 (acid phosphatase 6, lysophosphatidic)
- LPAR2 (lysophosphatidic acid receptor 2)
- DGKH (diacylglycerol kinase eta)
